# DG(18:1n7/0:0/24:1n9)

Organism: Homo sapiens
Source: Harmonizome dataset HMDB Metabolites of Enzymes
Set type: metabolite
Association: protein-metabolite associations by manual literature curation
Measurement: association by literature curation

Genes (108):
AGK AKAP13 ARAF ARHGAP29 ARHGAP45 ARHGEF2 ARHGEF28 AWAT1 AWAT2 BRAF CDC42BPA CDC42BPB CDC42BPG CDIPT CDS1 CDS2 CEL CHPT1 CIT DAGLA DAGLB DEF8 DGAT1 DGAT2 DGAT2L6
DGKA DGKB DGKD DGKE DGKG DGKH DGKI DGKK DGKQ GAL3ST1 GMIP KSR1 KSR2 LIPC LIPE LIPF LIPG LPL MOGAT1 MOGAT2 MOGAT3 MYO9B PCYT1A PGS1 PITPNM1
PLCB1 PLCB2 PLCB3 PLCB4 PLCD1 PLCD3 PLCD4 PLCE1 PLCG1 PLCG2 PLCH1 PLCH2 PLCZ1 PLEKHM1 PLEKHM3 PLPP1 PLPP2 PLPP3 PNLIP PNLIPRP1 PNLIPRP2 PNLIPRP3 PNPLA2 PNPLA3 PNPLA4
PRKCA PRKCB PRKCD PRKCE PRKCG PRKCH PRKCI PRKCQ PRKCZ PRKD1 PRKD2 PRKD3 RAF1 RAPGEF2 RASGRP1 RASGRP2 RASGRP4 RASSF1 ROCK1 ROCK2 SGMS1 SGMS2 SLC27A1 STAC3 TNS2
TRPC3 TRPC6 TRPC7 UNC13A UNC13B UNC13C VAV2 VAV3

Link: http://www.hmdb.ca/metabolites/HMDB56182
